Transcription factor: GT2 (AT1G76890) (part 2 of 3)
Species: Arabidopsis thaliana
Database: AGRIS AtRegNet

DAP-seq targets, PMID 27203113, continued:
AT3G03670, AT3G03790, AT3G03880, AT3G04040, AT3G04160, AT3G04270, AT3G04300, AT3G04410, AT3G04470, AT3G04490, AT3G04500, AT3G04640, AT3G04715, AT3G04840, AT3G04860, AT3G04930, AT3G04990, AT3G05080, AT3G05130, AT3G05152, AT3G05160, AT3G05165, AT3G05220, AT3G05400, AT3G05410,
AT3G05540, AT3G05570, AT3G05625, AT3G05670, AT3G05685, AT3G05730, AT3G05950, AT3G05980, AT3G06200, AT3G06220, AT3G06270, AT3G06310, AT3G06435, AT3G06570, AT3G06590, AT3G06750, AT3G06778, AT3G06868, AT3G06962, AT3G06970, AT3G07010, AT3G07090, AT3G07120, AT3G07260, AT3G07310,
AT3G07540, AT3G07620, AT3G07670, AT3G07700, AT3G07760, AT3G07790, AT3G07870, AT3G07890, AT3G07950, AT3G08030, AT3G08530, AT3G08620, AT3G08650, AT3G08660, AT3G08840, AT3G08980, AT3G09000, AT3G09100, AT3G09330, AT3G09470, AT3G09540, AT3G09630, AT3G09960, AT3G09975, AT3G10015,
AT3G10116, AT3G10120, AT3G10430, AT3G10526, AT3G10780, AT3G10880, AT3G10900, AT3G10970, AT3G11120, AT3G11402, AT3G11405, AT3G11490, AT3G11580, AT3G11600, AT3G11673, AT3G11680, AT3G11690, AT3G11760, AT3G11860, AT3G11880, AT3G11960, AT3G11964, AT3G12150, AT3G12340, AT3G12420,
AT3G12430, AT3G12450, AT3G12470, AT3G12760, AT3G12835, AT3G12850, AT3G12970, AT3G13010, AT3G13210, AT3G13226, AT3G13340, AT3G13370, AT3G13600, AT3G13610, AT3G13650, AT3G13672, AT3G13898, AT3G13950, AT3G13980, AT3G13990, AT3G14220, AT3G14280, AT3G14380, AT3G14431, AT3G14480,
AT3G14560, AT3G14580, AT3G14600, AT3G14800, AT3G14840, AT3G14981, AT3G15220, AT3G15300, AT3G15310, AT3G15450, AT3G15470, AT3G15530, AT3G15605, AT3G15670, AT3G15680, AT3G15800, AT3G15900, AT3G16020, AT3G16180, AT3G16230, AT3G16280, AT3G16350, AT3G16510, AT3G16560, AT3G16670,
AT3G16780, AT3G16840, AT3G16851, AT3G17050, AT3G17060, AT3G17080, AT3G17130, AT3G17230, AT3G17350, AT3G17380, AT3G17520, AT3G17530, AT3G17560, AT3G17800, AT3G17940, AT3G17998, AT3G18050, AT3G18180, AT3G18260, AT3G18282, AT3G18350, AT3G18360, AT3G18450, AT3G18570, AT3G18620,
AT3G18773, AT3G18840, AT3G19010, AT3G19020, AT3G19030, AT3G19055, AT3G19200, AT3G19310, AT3G19340, AT3G19360, AT3G19440, AT3G19500, AT3G19520, AT3G19540, AT3G19550, AT3G19560, AT3G19680, AT3G19895, AT3G19920, AT3G19940, AT3G19990, AT3G20015, AT3G20340, AT3G20362, AT3G20460,
AT3G20640, AT3G20690, AT3G20820, AT3G20885, AT3G20898, AT3G20930, AT3G20990, AT3G21030, AT3G21100, AT3G21295, AT3G21330, AT3G21360, AT3G21475, AT3G21540, AT3G21690, AT3G22080, AT3G22100, AT3G22142, AT3G22180, AT3G22410, AT3G22415, AT3G22530, AT3G22540, AT3G22555, AT3G22560,
AT3G22580, AT3G22810, AT3G22845, AT3G22870, AT3G22910, AT3G22968, AT3G22970, AT3G23020, AT3G23040, AT3G23060, AT3G23080, AT3G23090, AT3G23145, AT3G23171, AT3G23180, AT3G23270, AT3G23360, AT3G23420, AT3G23450, AT3G23530, AT3G23570, AT3G23620, AT3G23650, AT3G23930, AT3G23940,
AT3G24120, AT3G24130, AT3G24240, AT3G24460, AT3G24490, AT3G24535, AT3G24640, AT3G24700, AT3G24750, AT3G24760, AT3G24790, AT3G24840, AT3G24860, AT3G25030, AT3G25090, AT3G25099, AT3G25150, AT3G25182, AT3G25190, AT3G25490, AT3G25570, AT3G25577, AT3G25590, AT3G25600, AT3G25610,
AT3G25630, AT3G25660, AT3G25680, AT3G25720, AT3G25725, AT3G25727, AT3G25750, AT3G25795, AT3G25970, AT3G26000, AT3G26100, AT3G26134, AT3G26140, AT3G26260, AT3G26265, AT3G26440, AT3G26470, AT3G26480, AT3G26486, AT3G26511, AT3G26530, AT3G26540, AT3G26550, AT3G26605, AT3G26610,
AT3G26720, AT3G26742, AT3G26747, AT3G26800, AT3G26890, AT3G26910, AT3G26922, AT3G26935, AT3G27090, AT3G27180, AT3G27270, AT3G27327, AT3G27331, AT3G27350, AT3G27360, AT3G27390, AT3G27400, AT3G27416, AT3G27450, AT3G27470, AT3G27500, AT3G27570, AT3G27590, AT3G27600, AT3G27700,
AT3G27800, AT3G27809, AT3G27884, AT3G27900, AT3G27965, AT3G27980, AT3G28040, AT3G28110, AT3G28200, AT3G28260, AT3G28310, AT3G28480, AT3G28530, AT3G28550, AT3G28590, AT3G28660, AT3G28690, AT3G28695, AT3G28720, AT3G28800, AT3G28830, AT3G28840, AT3G28850, AT3G28900, AT3G28918,
AT3G28923, AT3G28955, AT3G28985, AT3G29033, AT3G29037, AT3G29077, AT3G29105, AT3G29110, AT3G29120, AT3G29170, AT3G29175, AT3G29180, AT3G29185, AT3G29220, AT3G29230, AT3G29260, AT3G29265, AT3G29300, AT3G29340, AT3G29440, AT3G29572, AT3G29595, AT3G29690, AT3G29760, AT3G29768,
AT3G29771, AT3G29774, AT3G29785, AT3G29789, AT3G29797, AT3G29805, AT3G29830, AT3G29970, AT3G30122, AT3G30170, AT3G30183, AT3G30187, AT3G30213, AT3G30214, AT3G30250, AT3G30330, AT3G30370, AT3G30380, AT3G30383, AT3G30390, AT3G30405, AT3G30418, AT3G30460, AT3G30510, AT3G30520,
AT3G30540, AT3G30570, AT3G30700, AT3G30703, AT3G30705, AT3G30708, AT3G30715, AT3G30716, AT3G30724, AT3G30730, AT3G30743, AT3G30750, AT3G30755, AT3G30778, AT3G30825, AT3G30834, AT3G30835, AT3G30841, AT3G30843, AT3G30847, AT3G30859, AT3G30867, AT3G31312, AT3G31314, AT3G31317,
AT3G31420, AT3G31422, AT3G31430, AT3G31440, AT3G31460, AT3G31810, AT3G31910, AT3G31960, AT3G32035, AT3G32036, AT3G32090, AT3G32091, AT3G32205, AT3G32305, AT3G32310, AT3G32383, AT3G32387, AT3G32389, AT3G32455, AT3G32914, AT3G32917, AT3G32930, AT3G32980, AT3G33005, AT3G33058,
AT3G33148, AT3G33205, AT3G33575, AT3G40640, AT3G41979, AT3G42050, AT3G42140, AT3G42155, AT3G42160, AT3G42186, AT3G42190, AT3G42200, AT3G42206, AT3G42310, AT3G42316, AT3G42320, AT3G42390, AT3G42433, AT3G42460, AT3G42466, AT3G42470, AT3G42553, AT3G42590, AT3G42646, AT3G42712,
AT3G42717, AT3G42780, AT3G42794, AT3G42806, AT3G42810, AT3G42820, AT3G42850, AT3G42900, AT3G42910, AT3G42920, AT3G42922, AT3G42945, AT3G42970, AT3G42980, AT3G43020, AT3G43050, AT3G43146, AT3G43170, AT3G43220, AT3G43270, AT3G43280, AT3G43310, AT3G43330, AT3G43420, AT3G43430,
AT3G43444, AT3G43490, AT3G43530, AT3G43540, AT3G43546, AT3G43550, AT3G43590, AT3G43675, AT3G43715, AT3G43740, AT3G43750, AT3G43780, AT3G43820, AT3G43830, AT3G43840, AT3G43900, AT3G43910, AT3G43950, AT3G43970, AT3G43980, AT3G44090, AT3G44093, AT3G44100, AT3G44150, AT3G44160,
AT3G44175, AT3G44190, AT3G44212, AT3G44245, AT3G44262, AT3G44326, AT3G44330, AT3G44370, AT3G44410, AT3G44440, AT3G44450, AT3G44470, AT3G44510, AT3G44610, AT3G44630, AT3G44704, AT3G44710, AT3G44713, AT3G44757, AT3G44780, AT3G44785, AT3G44805, AT3G44850, AT3G44935, AT3G44940,
AT3G44950, AT3G44955, AT3G44970, AT3G44980, AT3G45080, AT3G45093, AT3G45110, AT3G45200, AT3G45210, AT3G45243, AT3G45275, AT3G45400, AT3G45420, AT3G45443, AT3G45490, AT3G45500, AT3G45530, AT3G45540, AT3G45620, AT3G45670, AT3G45740, AT3G45790, AT3G45800, AT3G45840, AT3G46080,
AT3G46086, AT3G46110, AT3G46186, AT3G46260, AT3G46270, AT3G46280, AT3G46300, AT3G46380, AT3G46400, AT3G46430, AT3G46490, AT3G46540, AT3G46585, AT3G46610, AT3G46860, AT3G46890, AT3G46904, AT3G46960, AT3G46990, AT3G47280, AT3G47342, AT3G47400, AT3G47580, AT3G47610, AT3G47800,
AT3G47830, AT3G47836, AT3G48070, AT3G48180, AT3G48185, AT3G48195, AT3G48200, AT3G48205, AT3G48208, AT3G48210, AT3G48230, AT3G48346, AT3G48380, AT3G48410, AT3G48440, AT3G48450, AT3G48460, AT3G48510, AT3G48550, AT3G48570, AT3G48650, AT3G48745, AT3G48840, AT3G48940, AT3G49050,
AT3G49055, AT3G49220, AT3G49230, AT3G49307, AT3G49350, AT3G49520, AT3G49630, AT3G49650, AT3G49810, AT3G49830, AT3G49930, AT3G50020, AT3G50022, AT3G50050, AT3G50123, AT3G50130, AT3G50140, AT3G50150, AT3G50210, AT3G50250, AT3G50490, AT3G50570, AT3G50620, AT3G50651, AT3G50695,
AT3G50720, AT3G50730, AT3G50790, AT3G50880, AT3G50925, AT3G50940, AT3G51010, AT3G51120, AT3G51140, AT3G51150, AT3G51190, AT3G51290, AT3G51360, AT3G51370, AT3G51440, AT3G51620, AT3G51660, AT3G51750, AT3G51870, AT3G51890, AT3G51940, AT3G51950, AT3G52030, AT3G52170, AT3G52210,
AT3G52250, AT3G52260, AT3G52460, AT3G52480, AT3G52500, AT3G52530, AT3G52610, AT3G52660, AT3G52870, AT3G52990, AT3G53190, AT3G53235, AT3G53940, AT3G53960, AT3G53965, AT3G54040, AT3G54060, AT3G54150, AT3G54240, AT3G54290, AT3G54310, AT3G54366, AT3G54500, AT3G54550, AT3G54680,
AT3G54800, AT3G54830, AT3G54925, AT3G55020, AT3G55390, AT3G55430, AT3G55470, AT3G55540, AT3G55550, AT3G55590, AT3G55665, AT3G55680, AT3G55710, AT3G55820, AT3G56010, AT3G56080, AT3G56210, AT3G56370, AT3G56408, AT3G56750, AT3G56760, AT3G56880, AT3G56890, AT3G57000, AT3G57020,
AT3G57120, AT3G57250, AT3G57400, AT3G57470, AT3G57680, AT3G57880, AT3G57890, AT3G57900, AT3G57960, AT3G58165, AT3G58193, AT3G58210, AT3G58250, AT3G58260, AT3G58290, AT3G58300, AT3G58410, AT3G58430, AT3G58570, AT3G58700, AT3G58820, AT3G59000, AT3G59130, AT3G59260, AT3G59290,
AT3G59300, AT3G59415, AT3G59470, AT3G59480, AT3G59580, AT3G59590, AT3G59620, AT3G59640, AT3G59660, AT3G59680, AT3G59926, AT3G59950, AT3G60090, AT3G60260, AT3G60300, AT3G60320, AT3G60420, AT3G60450, AT3G60510, AT3G60520, AT3G60580, AT3G60590, AT3G60670, AT3G60690, AT3G60790,
AT3G60800, AT3G60961, AT3G61111, AT3G61118, AT3G61200, AT3G61240, AT3G61260, AT3G61610, AT3G61670, AT3G61700, AT3G61723, AT3G61898, AT3G61920, AT3G61930, AT3G61960, AT3G62010, AT3G62160, AT3G62260, AT3G62280, AT3G62336, AT3G62350, AT3G62370, AT3G62499, AT3G62570, AT3G62710,
AT3G62790, AT3G62900, AT3G62970, AT3G63006, AT3G63020, AT3G63240, AT3G63340, AT3G66654, AT4G00070, AT4G00124, AT4G00130, AT4G00165, AT4G00530, AT4G00750, AT4G00755, AT4G00780, AT4G00872, AT4G00890, AT4G00990, AT4G01090, AT4G01130, AT4G01210, AT4G01350, AT4G01390, AT4G01455,
AT4G01460, AT4G01530, AT4G01580, AT4G01600, AT4G01930, AT4G01960, AT4G01980, AT4G02010, AT4G02040, AT4G02100, AT4G02110, AT4G02450, AT4G02480, AT4G02489, AT4G02610, AT4G02690, AT4G02733, AT4G02750, AT4G02880, AT4G02900, AT4G02910, AT4G02920, AT4G02930, AT4G03010, AT4G03030,
AT4G03063, AT4G03090, AT4G03113, AT4G03120, AT4G03200, AT4G03290, AT4G03376, AT4G03380, AT4G03420, AT4G03450, AT4G03460, AT4G03590, AT4G03635, AT4G03695, AT4G03740, AT4G03811, AT4G03816, AT4G03820, AT4G03824, AT4G03827, AT4G03873, AT4G03890, AT4G03923, AT4G03940, AT4G03950,
AT4G04010, AT4G04120, AT4G04167, AT4G04190, AT4G04223, AT4G04255, AT4G04293, AT4G04296, AT4G04310, AT4G04313, AT4G04315, AT4G04316, AT4G04320, AT4G04390, AT4G04392, AT4G04393, AT4G04423, AT4G04495, AT4G04545, AT4G04601, AT4G04630, AT4G04635, AT4G04745, AT4G04880, AT4G04957,
AT4G04960, AT4G05018, AT4G05030, AT4G05260, AT4G05380, AT4G05430, AT4G05497, AT4G05581, AT4G05582, AT4G05594, AT4G05630, AT4G05635, AT4G06489, AT4G06494, AT4G06498, AT4G06502, AT4G06525, AT4G06535, AT4G06536, AT4G06548, AT4G06553, AT4G06596, AT4G06600, AT4G06612, AT4G06616,
AT4G06632, AT4G06635, AT4G06639, AT4G06642, AT4G06648, AT4G06652, AT4G06701, AT4G06742, AT4G06744, AT4G06750, AT4G06752, AT4G07315, AT4G07332, AT4G07380, AT4G07460, AT4G07495, AT4G07496, AT4G07515, AT4G07664, AT4G07670, AT4G07675, AT4G07693, AT4G07790, AT4G07803, AT4G07810,
AT4G07825, AT4G07940, AT4G07965, AT4G07970, AT4G08033, AT4G08035, AT4G08038, AT4G08039, AT4G08056, AT4G08090, AT4G08115, AT4G08132, AT4G08134, AT4G08140, AT4G08151, AT4G08200, AT4G08262, AT4G08280, AT4G08310, AT4G08333, AT4G08340, AT4G08347, AT4G08360, AT4G08406, AT4G08410,
AT4G08450, AT4G08455, AT4G08460, AT4G08510, AT4G08520, AT4G08530, AT4G08540, AT4G08610, AT4G08657, AT4G08690, AT4G08692, AT4G08695, AT4G08780, AT4G08790, AT4G08800, AT4G08850, AT4G08869, AT4G08876, AT4G08910, AT4G08945, AT4G08949, AT4G08953, AT4G08967, AT4G09090, AT4G09170,
AT4G09340, AT4G09432, AT4G09440, AT4G09450, AT4G09565, AT4G09670, AT4G09690, AT4G09731, AT4G09760, AT4G09784, AT4G09830, AT4G09840, AT4G09860, AT4G09875, AT4G09950, AT4G09965, AT4G10060, AT4G10080, AT4G10140, AT4G10160, AT4G10170, AT4G10190, AT4G10201, AT4G10210, AT4G10260,
AT4G10265, AT4G10280, AT4G10290, AT4G10490, AT4G10500, AT4G10603, AT4G10613, AT4G10655, AT4G10695, AT4G10700, AT4G10845, AT4G10860, AT4G10870, AT4G10880, AT4G10895, AT4G10930, AT4G10955, AT4G10970, AT4G11040, AT4G11100, AT4G11170, AT4G11213, AT4G11230, AT4G11300, AT4G11310,
AT4G11340, AT4G11430, AT4G11560, AT4G11680, AT4G11810, AT4G11910, AT4G11911, AT4G11945, AT4G11950, AT4G11990, AT4G12050, AT4G12135, AT4G12240, AT4G12410, AT4G12423, AT4G12426, AT4G12432, AT4G12450, AT4G12500, AT4G12530, AT4G12580, AT4G12617, AT4G12670, AT4G12731, AT4G12870,
AT4G12890, AT4G12900, AT4G12930, AT4G12950, AT4G12980, AT4G13040, AT4G13190, AT4G13215, AT4G13266, AT4G13470, AT4G13500, AT4G13505, AT4G13530, AT4G13572, AT4G13590, AT4G13600, AT4G13615, AT4G13620, AT4G13710, AT4G13760, AT4G13996, AT4G14020, AT4G14050, AT4G14060, AT4G14160,
AT4G14200, AT4G14240, AT4G14251, AT4G14305, AT4G14330, AT4G14350, AT4G14370, AT4G14403, AT4G14460, AT4G14600, AT4G14620, AT4G14622, AT4G14730, AT4G14780, AT4G15000, AT4G15160, AT4G15270, AT4G15390, AT4G15460, AT4G15475, AT4G15630, AT4G15660, AT4G15670, AT4G15680, AT4G15720,
AT4G15750, AT4G15860, AT4G15960, AT4G15980, AT4G16140, AT4G16146, AT4G16150, AT4G16180, AT4G16195, AT4G16442, AT4G16444, AT4G16451, AT4G16475, AT4G16530, AT4G16560, AT4G16610, AT4G16670, AT4G16748, AT4G16750, AT4G16765, AT4G16770, AT4G16810, AT4G17000, AT4G17080, AT4G17100,
AT4G17140, AT4G17280, AT4G17360, AT4G17440, AT4G17453, AT4G17480, AT4G17505, AT4G17700, AT4G17713, AT4G17790, AT4G17800, AT4G17810, AT4G17860, AT4G17920, AT4G17960, AT4G17998, AT4G18060, AT4G18180, AT4G18250, AT4G18300, AT4G18320, AT4G18372, AT4G18380, AT4G18425, AT4G18440,
AT4G18570, AT4G18650, AT4G18660, AT4G18690, AT4G18815, AT4G18820, AT4G18970, AT4G19110, AT4G19112, AT4G19150, AT4G19160, AT4G19200, AT4G19220, AT4G19340, AT4G19370, AT4G19380, AT4G19410, AT4G19430, AT4G19440, AT4G19450, AT4G19570, AT4G19580, AT4G19730, AT4G19740, AT4G19750,
AT4G19760, AT4G19770, AT4G19800, AT4G19820, AT4G19950, AT4G19980, AT4G20150, AT4G20190, AT4G20200, AT4G20230, AT4G20250, AT4G20310, AT4G20320, AT4G20820, AT4G20920, AT4G21010, AT4G21216, AT4G21363, AT4G21366, AT4G21445, AT4G21500, AT4G21570, AT4G21660, AT4G21880, AT4G21895,
AT4G21910, AT4G22000, AT4G22050, AT4G22090, AT4G22110, AT4G22250, AT4G22430, AT4G22490, AT4G22517, AT4G22560, AT4G22750, AT4G22770, AT4G22810, AT4G22870, AT4G22940, AT4G22980, AT4G23000, AT4G23040, AT4G23120, AT4G23370, AT4G23380, AT4G23432, AT4G23500, AT4G23520, AT4G23540,
AT4G23590, AT4G23670, AT4G23680, AT4G23740, AT4G23870, AT4G23880, AT4G23910, AT4G23930, AT4G24015, AT4G24030, AT4G24050, AT4G24110, AT4G24140, AT4G24170, AT4G24265, AT4G24290, AT4G24430, AT4G24600, AT4G24710, AT4G24780, AT4G24790, AT4G24820, AT4G24880, AT4G25090, AT4G25310,
AT4G25330, AT4G25885, AT4G26040, AT4G26180, AT4G26225, AT4G26375, AT4G26550, AT4G26600, AT4G26630, AT4G26660, AT4G26730, AT4G26940, AT4G26990, AT4G27052, AT4G27220, AT4G27560, AT4G27580, AT4G27595, AT4G27620, AT4G27745, AT4G27840, AT4G27850, AT4G27870, AT4G28290, AT4G28340,
AT4G28410, AT4G28420, AT4G28440, AT4G28690, AT4G28706, AT4G28840, AT4G28920, AT4G28930, AT4G29033, AT4G29090, AT4G29100, AT4G29103, AT4G29260, AT4G29360, AT4G29370, AT4G29600, AT4G29620, AT4G29650, AT4G29710, AT4G29770, AT4G29905, AT4G29920, AT4G29930, AT4G29950, AT4G29970,
AT4G30010, AT4G30020, AT4G30060, AT4G30090, AT4G30170, AT4G30180, AT4G30350, AT4G30380, AT4G30410, AT4G30450, AT4G30460, AT4G30750, AT4G30790, AT4G30830, AT4G30970, AT4G30990, AT4G31030, AT4G31100, AT4G31150, AT4G31210, AT4G31320, AT4G31330, AT4G31340, AT4G31430, AT4G31441,
AT4G31530, AT4G31830, AT4G31880, AT4G31930, AT4G32050, AT4G32105, AT4G32272, AT4G32375, AT4G32390, AT4G32475, AT4G32530, AT4G32670, AT4G32780, AT4G32860, AT4G32900, AT4G33145, AT4G33355, AT4G33620, AT4G33710, AT4G33940, AT4G33960, AT4G33985, AT4G34090, AT4G34170, AT4G34220,
AT4G34310, AT4G34320, AT4G34380, AT4G34670, AT4G34690, AT4G34750, AT4G34760, AT4G34770, AT4G34790, AT4G34800, AT4G34881, AT4G34960, AT4G35070, AT4G35080, AT4G35130, AT4G35165, AT4G35240, AT4G35270, AT4G35400, AT4G35510, AT4G35720, AT4G35820, AT4G35987, AT4G36052, AT4G36170,
AT4G36268, AT4G36370, AT4G36590, AT4G36600, AT4G36820, AT4G36925, AT4G36960, AT4G36988, AT4G37030, AT4G37110, AT4G37180, AT4G37190, AT4G37210, AT4G37240, AT4G37432, AT4G37530, AT4G37550, AT4G37620, AT4G37710, AT4G37810, AT4G37850, AT4G37860, AT4G37880, AT4G37950, AT4G38030,
AT4G38080, AT4G38100, AT4G38370, AT4G38790, AT4G38860, AT4G38930, AT4G39050, AT4G39060, AT4G39190, AT4G39300, AT4G39404, AT4G39780, AT4G39795, AT4G39860, AT4G39960, AT4G40050, AT59, AT5G01050, AT5G01075, AT5G01225, AT5G01320, AT5G01380, AT5G01430, AT5G01670, AT5G01849,
AT5G01890, AT5G01950, AT5G02021, AT5G02025, AT5G02090, AT5G02230, AT5G02420, AT5G02550, AT5G02570, AT5G02580, AT5G02590, AT5G02690, AT5G02850, AT5G02890, AT5G02910, AT5G02920, AT5G02930, AT5G02950, AT5G02990, AT5G03050, AT5G03100, AT5G03370, AT5G03400, AT5G03435, AT5G03545,
AT5G03580, AT5G03590, AT5G03795, AT5G03830, AT5G03880, AT5G04045, AT5G04047, AT5G04120, AT5G04380, AT5G04420, AT5G04600, AT5G04760, AT5G05020, AT5G05120, AT5G05190, AT5G05240, AT5G05280, AT5G05282, AT5G05320, AT5G05330, AT5G05598, AT5G05600, AT5G05657, AT5G05750, AT5G05890,
AT5G06180, AT5G06330, AT5G06360, AT5G06370, AT5G06480, AT5G06490, AT5G06540, AT5G06560, AT5G06700, AT5G06730, AT5G06830, AT5G06930, AT5G07030, AT5G07080, AT5G07160, AT5G07360, AT5G07430, AT5G07650, AT5G07685, AT5G07770, AT5G07800, AT5G07860, AT5G07910, AT5G07950, AT5G07970,
AT5G08010, AT5G08075, AT5G08180, AT5G08230, AT5G08270, AT5G08305, AT5G09240, AT5G09370, AT5G09390, AT5G09430, AT5G09560, AT5G09630, AT5G09755, AT5G09770, AT5G09800, AT5G09850, AT5G09876, AT5G09940, AT5G09975, AT5G10020, AT5G10110, AT5G10130, AT5G10150, AT5G10160, AT5G10190,
AT5G10200, AT5G10310, AT5G10370, AT5G10560, AT5G10625, AT5G10760, AT5G10890, AT5G10946, AT5G10950, AT5G11000, AT5G11070, AT5G11080, AT5G11090, AT5G11130, AT5G11416, AT5G11550, AT5G11600, AT5G11620, AT5G11660, AT5G11710, AT5G11760, AT5G11840, AT5G11940, AT5G11960, AT5G11980,
AT5G12110, AT5G12220, AT5G12236, AT5G12360, AT5G12450, AT5G12880, AT5G12950, AT5G13310, AT5G13340, AT5G13380, AT5G13410, AT5G13560, AT5G13830, AT5G14230, AT5G14260, AT5G14350, AT5G14360, AT5G14480, AT5G14495, AT5G14520, AT5G14600, AT5G14650, AT5G14690, AT5G14700, AT5G15008,
AT5G15050, AT5G15080, AT5G15110, AT5G15200, AT5G15320, AT5G15400, AT5G15480, AT5G15560, AT5G15570, AT5G15660, AT5G15790, AT5G15820, AT5G16030, AT5G16060, AT5G16070, AT5G16120, AT5G16200, AT5G16300, AT5G16375, AT5G16567, AT5G16590, AT5G16680, AT5G16720, AT5G17073, AT5G17080,
AT5G17100, AT5G17110, AT5G17250, AT5G17270, AT5G17340, AT5G17350, AT5G17440, AT5G17460, AT5G17500, AT5G17510, AT5G17570, AT5G17600, AT5G17700, AT5G17725, AT5G17795, AT5G17820, AT5G17830, AT5G17930, AT5G18030, AT5G18065, AT5G18090, AT5G18230, AT5G18260, AT5G18350, AT5G18460,
AT5G18550, AT5G18710, AT5G18740, AT5G18760, AT5G18840, AT5G18980, AT5G19025, AT5G19050, AT5G19090, AT5G19095, AT5G19100, AT5G19170, AT5G19240, AT5G19250, AT5G19340, AT5G19370, AT5G19590, AT5G19700, AT5G19720, AT5G19810, AT5G20370, AT5G20400, AT5G20440, AT5G20450, AT5G20580,
AT5G20640, AT5G20670, AT5G20700, AT5G20740, AT5G20750, AT5G20760, AT5G20770, AT5G20780, AT5G20810, AT5G20840, AT5G20890, AT5G21105, AT5G21280, AT5G21950, AT5G22080, AT5G22090, AT5G22100, AT5G22340, AT5G22430, AT5G22520, AT5G22555, AT5G22580, AT5G22620, AT5G22730, AT5G22810,
AT5G22840, AT5G22920, AT5G22930, AT5G22990, AT5G23100, AT5G23110, AT5G23235, AT5G23250, AT5G23380, AT5G23400, AT5G23405, AT5G23430, AT5G23610, AT5G23700, AT5G23710, AT5G23870, AT5G23890, AT5G23920, AT5G23930, AT5G23955, AT5G23970, AT5G24070, AT5G24180, AT5G24200, AT5G24313,
AT5G24318, AT5G24320, AT5G24350, AT5G24370, AT5G24450, AT5G24460, AT5G24557, AT5G24580, AT5G24593, AT5G24610, AT5G24620, AT5G24890, AT5G24940, AT5G25010, AT5G25210, AT5G25280, AT5G25310, AT5G25360, AT5G25415, AT5G25430, AT5G25490, AT5G25500, AT5G25560, AT5G25600, AT5G25754,
AT5G25757, AT5G25790, AT5G25820, AT5G25850, AT5G25960, AT5G25990, AT5G26090, AT5G26110, AT5G26150, AT5G26190, AT5G26220, AT5G26262, AT5G26270, AT5G26290, AT5G26345, AT5G26360, AT5G26582, AT5G26610, AT5G26617, AT5G26620, AT5G26622, AT5G26630, AT5G26640, AT5G26670, AT5G26700,
AT5G26730, AT5G26731, AT5G26790, AT5G26840, AT5G27035, AT5G27095, AT5G27160, AT5G27220, AT5G27230, AT5G27238, AT5G27340, AT5G27480, AT5G27495, AT5G27530, AT5G27603, AT5G27606, AT5G27730, AT5G27800, AT5G27810, AT5G27880, AT5G27889, AT5G27930, AT5G27970, AT5G28050, AT5G28052,
AT5G28056, AT5G28060, AT5G28140, AT5G28141, AT5G28143, AT5G28170, AT5G28180, AT5G28190, AT5G28200, AT5G28235, AT5G28237, AT5G28240, AT5G28253, AT5G28260, AT5G28285, AT5G28287, AT5G28288, AT5G28400, AT5G28463, AT5G28465, AT5G28468, AT5G28469, AT5G28487, AT5G28495, AT5G28497,
AT5G28550, AT5G28560, AT5G28570, AT5G28600, AT5G28610, AT5G28620, AT5G28635, AT5G28637, AT5G28642, AT5G28672, AT5G28673, AT5G28675, AT5G28710, AT5G28765, AT5G28823, AT5G28824, AT5G28845, AT5G28880, AT5G28894, AT5G28897, AT5G28926, AT5G28927, AT5G28930, AT5G28940, AT5G28960,
AT5G28970, AT5G29015, AT5G29029, AT5G29031, AT5G29560, AT5G29602, AT5G29624, AT5G29720, AT5G29805, AT5G29975, AT5G30060, AT5G30584, AT5G31122, AT5G32440, AT5G32470, AT5G32540, AT5G32596, AT5G32613, AT5G32628, AT5G32800, AT5G33000, AT5G33175, AT5G33240, AT5G33251, AT5G33285,
AT5G33315, AT5G33370, AT5G33390, AT5G33404, AT5G33421, AT5G33436, AT5G33624, AT5G33806, AT5G34728, AT5G34820, AT5G34828, AT5G34849, AT5G34852, AT5G34854, AT5G34866, AT5G34868, AT5G34871, AT5G34880, AT5G35023, AT5G35100, AT5G35160, AT5G35170, AT5G35240, AT5G35250, AT5G35280,
AT5G35290, AT5G35336, AT5G35339, AT5G35340, AT5G35344, AT5G35348, AT5G35356, AT5G35375, AT5G35405, AT5G35416, AT5G35420, AT5G35430, AT5G35460, AT5G35470, AT5G35475, AT5G35540, AT5G35555, AT5G35560, AT5G35580, AT5G35601, AT5G35605, AT5G35607, AT5G35615, AT5G35657, AT5G35698,
AT5G35710, AT5G35735, AT5G35736, AT5G35756, AT5G35796, AT5G35800, AT5G35805, AT5G35810, AT5G35880, AT5G35914, AT5G35932, AT5G35950, AT5G35960, AT5G35970, AT5G36000, AT5G36075, AT5G36160, AT5G36226, AT5G36260, AT5G36275, AT5G36280, AT5G36293, AT5G36296, AT5G36297, AT5G36903,
AT5G36935, AT5G36937, AT5G36960, AT5G36990, AT5G37010, AT5G37072, AT5G37170, AT5G37250, AT5G37310, AT5G37381, AT5G37473, AT5G37478, AT5G37520, AT5G37530, AT5G37540, AT5G37560, AT5G37690, AT5G37710, AT5G37760, AT5G37790, AT5G37795, AT5G37870, AT5G37880, AT5G37940, AT5G37960,
AT5G38000, AT5G38020, AT5G38096, AT5G38160, AT5G38170, AT5G38180, AT5G38212, AT5G38240, AT5G38300, AT5G38344, AT5G38350, AT5G38370, AT5G38540, AT5G38550, AT5G38690, AT5G38700, AT5G38720, AT5G38760, AT5G38780, AT5G38790, AT5G38820, AT5G38975, AT5G39110, AT5G39200, AT5G39220
